# TAL1_MEL cell line_mm9_3

Organism: Mus musculus (genes given as human orthologs)
Source: Harmonizome dataset ENCODE Transcription Factor Binding Site Profiles
Set type: transcription factor binding site profile
Association: gene-transcription factor binding site profile associations by binding of transcription factor near transcription start site of gene in cell line
Measurement: transcription factor DNA-binding by ChIP-seq

Genes (1795):
A3GALT2 AACS AASDH AASDHPPT ABCB10 ABCB4 ABCB6 ABCC4 ABCC5 ABCC6 ABCF2 ABCF3 ABCG4 ABHD15 ABHD16A ABHD8 ABI3 ABL1 ABLIM3 ACAP3 ACBD5 ACHE ACKR1 ACOD1 ACP1
ACP5 ACSL1 ACSS1 ACTRT3 ACYP1 ADAM9 ADAMTS3 ADAT3 ADCK5 ADCY6 ADD1 ADGRG5 ADISSP ADO ADPRH AFF1 AFF3 AGAP3 AGBL5 AGFG2 AGO1 AGPAT5 AGR2 AHCTF1 AHCYL2
AHNAK AHSA2P AIFM2 AIRN AK1 AK8 AKAP10 AKAP7 AKAP8L AKNA AKT1 ALDH18A1 ALDH4A1 ALDH8A1 ALDH9A1 ALG6 ALG9 ALKBH1 ALPK3 AMD1 AMD1P2 AMFR ANGPTL4 ANKFY1 ANKRD26
ANKRD33B ANKRD36 ANKRD55 ANKRD61 ANP32E ANTKMT ANXA2 AP1G2 AP1M2 AP2A1 AP2A2 AP5S1 APBB1IP APEH APH1A APLP2 APOE APPL2 AQP1 AQP3 AQP8 ARAP3 AREL1 ARF5 ARHGAP21
ARHGAP25 ARHGAP4 ARHGDIB ARHGEF1 ARHGEF11 ARHGEF12 ARHGEF25 ARHGEF40 ARID5A ARIH1 ARK2N ARL4D ARL6IP1 ARL8B ARMC9 ARPC4 ARRB1 ARRB2 ART4 ARTN ASB1 ASB17 ASB6 ASF1A ASIC4
ATE1 ATF1 ATG2A ATG4B ATG4D ATP13A1 ATP13A3 ATP1B2 ATP2A3 ATP2B4 ATP2C1 ATP5IF1 ATP5MC1 ATP6V0A1 ATP6V0E1 ATP6V1E1 ATP7B ATP8B2 AVEN AZIN1 B2M B3GALT4 B3GNT3 B4GALNT1 B4GALT1
B4GALT3 B9D2 BABAM2 BACH1 BAG1 BAK1 BAMBI BANP BAZ1A BAZ2A BBS12 BCAS3 BCAT2 BCCIP BCDIN3D BCL2 BCL2L13 BCLAF1 BEX4 BFAR BLM BLOC1S2 BLTP3A BLVRB BORCS7
BRAF BRD7 BRD9 BRMS1 BSDC1 BSG BTAF1 BTBD19 BTC BTG2 BTNL10P C11orf91 C12orf57 C12orf71 C15orf62 C16orf54 C16orf86 C19orf38 C1GALT1 C1orf116 C1orf162 C1orf21 C1orf52 C1orf54 C2CD2L
C2orf68 C3AR1 C3orf38 C5orf22 C6orf136 C6orf141 C6orf47 C8G C9orf40 CA1 CABIN1 CABP1 CACUL1 CALHM2 CALM1 CALR CAMSAP2 CAMSAP3 CAND2 CANX CAP2 CAPG CAPN1 CAPN10 CAPZA1
CAPZA2 CASP2 CAT CATSPER2 CBFA2T3 CBL CCAR1 CCDC102A CCDC117 CCDC157 CCDC171 CCDC186 CCDC22 CCDC63 CCDC77 CCDC97 CCL25 CCND2 CCNE1 CCR1 CCR3 CCRL2 CD151 CD180 CD200R1
CD200R1L CD226 CD274 CD82 CDA CDAN1 CDC14B CDC25A CDC42EP1 CDC42EP4 CDC6 CDCP2 CDK20 CDK5 CDK5RAP3 CELA1 CELF6 CENPA CENPH CENPT CENPV CEP350 CEP43 CEP55 CEP57
CEP70 CEP97 CERS2 CFAP418 CFAP57 CFAP96 CHAF1B CHD1 CHD8 CHD9 CHEK2 CHMP5 CHN1 CHORDC1 CHPF CHTOP CIAO1 CIAO2A CIB1 CIC CIMAP1B CISH CIT CITED4 CKAP2L
CKS2 CLCA1 CLCA2 CLCA4 CLCN3 CLCN6 CLEC10A CLEC12A CLEC4E CLIC1 CLK4 CLNS1A CLPTM1 CLRN3 CLSTN3 CLUH CLYBL CMAS CMTM6 CNDP2 CNNM4 CNR2 COG1 COLEC11 COMMD7
COMTD1 COQ2 COQ6 COX16 COX19 COX6A1 COX6C CPA1 CPA3 CPNE7 CPOX CPSF7 CPT1A CRACR2A CREBBP CREG1 CRIP2 CRISP1 CRK CRLF3 CRYBA4 CS CSF2 CSF2RB CSF2RBP1
CSGALNACT2 CSK CST7 CSTF2 CTBP1 CTRL CTSE CTU2 CUEDC1 CUL4B CWC27 CXXC1 CXXC5 CYB561D1 CYB5D1 CYB5R3 CYGB CYP17A1 CYP2B6 CYP4X1 CYREN DAAM1 DAGLB DAO DAPP1
DAZAP1 DBN1 DBP DCAF11 DCAF7 DCAF8 DCK DCUN1D3 DDAH2 DDIT3 DDOST DDX21 DDX23 DDX28 DDX31 DDX39A DDX56 DEDD2 DEF6 DEF8 DEGS1 DELE1 DENND10 DENND1A DENND6A
DEPDC1B DERL2 DGAT1 DGCR2 DGCR8 DGKZ DGUOK DHDH DHODH DIMT1 DIS3 DISP2 DLG4 DLX1 DMAP1 DMKN DNAAF10 DNAH1 DNAJA3 DNAJA4 DNAJB11 DNAJB2 DNAJB3P DNAJB6 DNAJC10
DNAJC13 DNAJC16 DNAJC19 DNAJC8 DNM2 DOCK8 DOHH DOK2 DOK3 DONSON DR1 DROSHA DSTN DSTYK DTWD1 DTYMK DUS2 DUSP10 DUSP28 DUSP3 DUSP6 DYNC2I2 DYNLT4 E2F1 E2F8
E4F1 EAF1 EBNA1BP2 EBP ECE1 ECM1 ECT2 EDEM3 EEF1E1 EEF2 EFCAB8 EFHD2 EGR3 EHBP1L1 EHF EIF2AK1 EIF3B EIF3I EIF4EBP1 EIF4G1 EIF5B EIF6 ELAVL1 ELF1 ELMO2
ELP2 EMC10 EMC9 EML3 EMP3 ENKD1 ENTR1 ENTREP3 EP400 EPB41 EPB42 EPN1 EPOR ERBIN ERLN ERMAP ERO1A ESPNL ESRRA ESYT1 EVI5 EXOC7 EXOSC1 F2 F2R
F8A1 FADD FADS3 FAM110C FAM117B FAM161B FAM169A FAM234B FAM3A FAM53A FAM76A FAM76B FAM89B FAM91A1 FARSA FASTKD4 FBL FBP2 FBXL6 FBXO3 FBXW11 FBXW7 FCF1 FCGR1A FCGR2A
FECH FEN1 FERMT3 FEZ2 FFAR1 FGD3 FGF2 FGF21 FGR FHIP2A FIS1 FKBP1A FKBP1B FLI1 FLOT1 FLT3LG FOXH1 FRRS1 FTH1 FTL FURIN FXN FYB1 G3BP1 G6PC3
GABARAPL1 GADD45A GAL3ST2 GALNT1 GALNT7 GARIN5A GAS2L1 GATA1 GATC GDE1 GDF9 GDPGP1 GEMIN8 GFAP GFI1B GFPT2 GGA1 GGCT GGTA1P GID8 GINS4 GLO1 GLRX5 GLS GLTPD2
GMEB1 GMIP GNA11 GNAT2 GNB1 GNGT2 GNL3L GNPDA1 GNPTAB GOLGA7B GOLT1B GOT1L1 GP1BA GP5 GP9 GPATCH1 GPBAR1 GPBP1 GPCPD1 GPD1 GPR146 GPR183 GPX1 GRAP2 GRIA4
GRIN1 GRK5 GRK6 GRM6 GRN GRSF1 GSE1 GSK3A GSTM5 GTF2B GTF2E2 GTF2IRD2 GTF3C1 GTF3C4 GTF3C6 GTPBP2 GUCD1 GUSB GYPA GYPC H1-1 H1-4 H1-6 H1-8 H2AC20
H2AC21 H2AC25 H2AC6 H2BC21 H2BC26 H2BC6 H2BC9 H3C1 H3C3 H3C6 H3C8 H4C1 H4C13 H4C14 H4C16 H4C3 H4C4 H4C6 H4C9 HACE1 HADH HAUS1 HAUS4 HAVCR2 HBG2
HDAC6 HDAC7 HDDC3 HDLBP HECTD1 HECTD3 HEG1 HEMGN HERC1 HFE HHEX HIC1 HIGD1A HINT3 HIPK1 HLA-DMB HMBS HMG20B HMGB2 HMGXB3 HNMT HNRNPF HNRNPH1 HNRNPH3 HOOK2
HOXC6 HSCB HSP90AA1 HSPB9 HYAL2 HYCC1 IBA57 IBTK ICAM2 ICAM4 ICMT ID1 IER3 IER5 IFNGR1 IFNGR2 IFRD2 IFT172 IFTAP IGFBP4 IGLL1 IKBKG IL1B IL1R2 IL1RAP
IL20RA IL4 IL40 IL5RA IL6 IL6R IL9R ILRUN IMPDH2 INAFM1 INF2 ING1 ING5 INKA1 INO80C INSIG1 INTS15 INTS6L IQCE IRAG2 IRAK2 IRGM IRGQ ISCA1 ISCA2
ISG15 ISG20 ISOC2 IST1 ISY1 ITFG2 ITGA2B ITGA4 ITGB2 ITGB3 ITGB7 ITM2A ITM2B IZUMO4 JAK2 JOSD1 JPX KAT2A KAT2B KAT6B KATNAL2 KATNIP KAZALD1 KBTBD3 KCNK6
KCNN4 KCNQ1 KCTD11 KCTD13 KCTD14 KCTD7 KDM2B KDM5A KDM6A KDM6B KEL KGD4 KIF23 KIFC1 KLF1 KLF10 KLHL22 KLHL24 KLHL6 KLRA1P KMT2E KNL1 KRCC1 KRTAP4-9 LAMTOR2
LAPTM5 LBR LCMT2 LCP2 LCT LDHA LEPROT LGALS1 LGALS3BP LGALS7 LGMN LGR5 LILRB3 LIMD2 LIPA LMNA LMO2 LOC102288414 LONRF1 LPCAT2 LPIN2 LRIG2 LRP10 LRRC1 LRRC25
LRRC39 LRRC75A LRRFIP2 LRWD1 LSM6 LSM7 LSMEM1 LST1 LTB4R LTC4S LUZP1 LY6G6F LYL1 LYN LYPD8 LYRM1 LYSMD1 MACIR MALAT1 MAN2A1 MAN2B1 MANBAL MAP1LC3B MAP1S MAP2K2
MAP2K4 MAP3K14 MAP3K20 MAP3K6 MAPK14 MARS1 MAT2B MATN1 MBNL1 MCAM MCPH1 MDC1 ME2 MED14 MED17 MED6 MED7 MEF2A MEF2D MEGF9 MEPCE METAP2 METTL6 MFSD2B MGAT1
MGAT4B MGST2 MGST3 MIA2 MICAL1 MICOS10 MIER3 MINK1 MIR142 MIR146B MIR193B MIR21 MIS12 MKLN1 MMD MMP28 MOB2 MOB3A MOCS1 MON1B MOSPD3 MOV10 MPLKIP MPP2 MPPE1
MPZL2 MRPL1 MRPL11 MRPL20 MRPL34 MRPL38 MRPL52 MRPL9 MRPS18B MS4A2 MSH5 MSH6 MSMB MST1 MST1R MTF1 MTF2 MTFR1 MTFR2 MTHFR MTMR12 MTMR2 MTMR9 MTO1 MUC13
MVD MX2 MYADM MYBL2 MYC MYCT1 MYH10 MYL12A MYLIP MYNN MYO1A MYO9B N4BP2L2 NAA38 NAAA NAALADL1 NAB1 NAGA NAIF1 NAIP NANOS2 NANP NAP1L1 NAT8 NAT9
NATD1 NAV1 NCAPG2 NCKAP1 NCKIPSD NCLN NCOA4 NDEL1 NDST2 NDUFA13 NDUFA3 NDUFB9 NDUFS2 NDUFS5 NEAT1 NEDD4 NEIL1 NEK8 NEURL1B NEURL3 NFAM1 NFATC2IP NFE2L2 NFKBIE NFXL1
NFYA NHERF4 NHLRC4 NIN NINJ1 NIPSNAP2 NISCH NKAIN3 NKAPD1 NKIRAS2 NLGN2 NLRP6 NLRX1 NMRAL1 NOB1 NOC3L NOCT NOLC1 NOMO1 NONO NOP53 NOS3 NPC2 NPRL3 NQO2
NR1D2 NR2F1 NRAP NRGN NRM NSMAF NT5C NT5DC1 NT5DC3 NTN3 NUCB1 NUDT19 NUDT22 NUMBL NUP107 NUP88 NUPR1 NUSAP1 NUTF2 NXF1 NXPE2 NXPE4 OAF OARD1 OAS3
OASL OAZ1 OCEL1 OCIAD1 OCRL OGFRL1 OIP5 OPRD1 OPTC OR2H2 OR4E2 OR6K2 OR6P1 ORAI1 ORAI3 ORC2 ORC5 ORMDL3 OSBPL2 OSBPL7 OSCAR OSM OSTM1 OTOS OTUD5
OTUD6B OXSR1 P2RX1 P2RX3 P2RX4 P2RX7 PACC1 PACS2 PADI3 PAIP2 PAK6 PANK4 PAQR7 PAQR9 PARD6B PARL PARN PARP1 PARP16 PARVB PATL1 PATZ1 PAXX PCDHGC5 PCK2
PCP2 PCSK9 PDCD4 PDCD6IP PDE4DIP PDE6B PDGFB PDIA2 PDIA3 PDK1 PDPK1 PEF1 PELO PELP1 PES1 PEX11A PEX5 PF4 PFKL PFKM PFKP PFN3 PGLS PGM2L1 PGS1
PHETA1 PHETA2 PHF10 PHF13 PHF21B PHF5A PHGR1 PI16 PIBF1 PICALM PIGL PIGN PIGQ PIGV PIH1D2 PIK3CB PIK3CG PIK3R6 PILRA PILRB PINX1 PITHD1 PKD1L2 PKD1L3 PKD2L2
PKHD1L1 PKLR PKM PKN2 PLA2G10 PLA2G4A PLA2G4C PLAA PLAGL2 PLCB2 PLCB3 PLCL2 PLD4 PLEK2 PLEKHA4 PLEKHA6 PLEKHG3 PLEKHG5 PLEKHH3 PLEKHJ1 PLEKHO2 PLET1 PLGRKT PLIN3 PLN
PLSCR2 PLSCR3 PLVAP PMF1 PMPCA PNKP PNN PNO1 PNP PNPO PODXL POFUT1 POGZ POLG POLR2A POLR3E POLR3H POLR3K POP1 POPDC2 PPA1 PPCDC PPIF PPM1A PPM1D
PPM1G PPOX PPP1R10 PPP1R13B PPP1R15A PPP1R21 PPP1R37 PPP2R1B PPP2R5B PPP3CB PPP6R2 PPP6R3 PPT2 PPY PRCC PRDX1 PRDX2 PRDX6 PRELID2 PRG2 PRKAG1 PRKCA PRMT3 PRMT5 PROKR1
PROSER2 PRP4K PRPF18 PRR13 PRR14L PRRT1 PSAT1 PSEN2 PSKH1 PSMB8 PSMB9 PSME1 PSME3 PSMF1 PTDSS2 PTGDR2 PTGER4 PTP4A1 PTPA PTPN7 PTPRE PTPRJ PTPRS PTPRVP PUSL1
PYCR2 PYGO2 QPCTL R3HDM1 RAB11A RAB13 RAB14 RAB19 RAB21 RAB22A RAB30 RAB40C RAB4A RAB5C RABEP2 RABEPK RABGAP1L RABGEF1 RABGGTA RAC2 RAD23B RAD51B RALB RANBP2 RAPGEF6
RASAL1 RASGEF1C RASGRP2 RASL11B RASSF3 RBBP7 RBCK1 RBKS RBM15B RBM33 RBM38 RBM39 RBM41 RBM43 RBP2 RCN1 RCSD1 REC8 RECQL REEP5 RELCH REPS2 RESF1 REXO2 RFC2
RFESD RGS1 RGS18 RHAG RHBDD3 RHD RHOA RHOG RHOT2 RIDA RINT1 RIPOR1 RIPPLY1 RMC1 RMDN3 RMND5B RNASE6 RNASEH2A RNASEL RND2 RNF121 RNF123 RNF139 RNF145 RNF166
RNF167 RNF181 RNF19A RNF26 RNGTT RNPC3 RNPS1 ROGDI ROM1 RPAIN RPIA RPL26 RPL36A RPL38 RPL41 RPLP1 RPP25 RPP38 RPS26 RPUSD4 RRAGA RSAD1 RSL1D1 RSU1 RUMY1
RUNX3 RWDD3 RYBP S100A4 S100Z S1PR1 SACK1G SACM1L SAMSN1 SAP25 SAPCD1 SART1 SASS6 SBNO2 SCAMP4 SCARB1 SCARNA13 SCD5 SCN11A SCRIB SCRN1 SCRT1 SCYL2 SDC1 SDE2
SDHAF2 SEC11C SEC14L1 SEC14L2 SEC22A SEC23IP SEH1L SELENBP1 SELENOI SELENOM SEMA4B SEMA4F SENP1 SENP5 SENP8 SEPTIN1 SEPTIN2 SEPTIN8 SERBP1 SERINC3 SESN2 SETD5 SF3A1 SF3A2 SF3B1
SFT2D2 SFXN3 SFXN5 SGCA SGF29 SGIP1 SGSH SH2B3 SH3GLB1 SH3KBP1 SH3YL1 SHANK3 SHLD1 SHMT2 SHQ1 SIGLEC5 SIK3 SIKE1 SIMC1 SIN3A SIPA1 SIRAL1 SIVA1 SKIL SLC12A4
SLC12A6 SLC16A10 SLC16A13 SLC17A4 SLC17A5 SLC18A2 SLC1A4 SLC22A15 SLC22A23 SLC22A3 SLC22A4 SLC25A1 SLC25A11 SLC25A21 SLC25A25 SLC25A28 SLC25A51 SLC26A1 SLC26A11 SLC2A6 SLC30A10 SLC30A9 SLC34A3 SLC35B1 SLC35E2A
SLC35E4 SLC37A3 SLC38A12 SLC38A5 SLC39A2 SLC39A6 SLC39A8 SLC40A1 SLC44A1 SLC46A3 SLC4A1 SLC4A2 SLC51A SLC52A2 SLC52A3 SLC66A2 SLC6A3 SLC6A9 SLC7A1 SLC7A5 SLC9A1 SLF2 SLFN14 SLFN5 SLIRP
SLK SLX4 SMAD3 SMAP1 SMAP2 SMG6 SMG8 SMG9 SMIM1 SMIM13 SMIM3 SMIM5 SMPD1 SMPD5 SMS SMTNL1 SNCA SNHG10 SNHG12 SNORA16A SNORA44 SNORA61 SNORD12 SNORD37 SNORD57
SNORD99 SNRNP40 SNRPD2 SNRPD3 SNTB2 SNX14 SNX21 SNX22 SNX9 SOAT2 SOCS7 SOWAHA SP2 SPART SPATA25 SPATA31F1 SPEF1 SPG21 SPI1 SPINK4 SPIRE2 SPN SPPL2B SPR SPRY4
SPRYD3 SPSB2 SPTA1 SPTB SPTSSA SPTY2D1 SRD5A3 SREBF2 SREK1IP1 SRGAP2 SRGN SRP54 SRR SRRM1 SRSF1 SRSF4 SRSF5 SSPN SSR1 SSR2 SSRP1 SSX2IP ST3GAL1 ST3GAL2 ST3GAL4
ST7L STAB1 STAB2 STARD10 STAT5B STAU1 STIM1 STIM2 STK11 STK25 STOM STX11 STX17 STX1A STX2 STX4 STXBP3 SUCNR1 SUGCT SUPT4H1 SUSD1 SUSD6 SYNE3 SYNJ1 TACO1
TAF12 TAF1C TANGO2 TAOK3 TAP1 TAPBPL TAPT1 TARBP1 TATDN1 TBC1D1 TBC1D13 TBC1D15 TBC1D22B TBC1D24 TBCCD1 TBL1XR1 TBL3 TCAIM TCEANC TCIRG1 TCP11L1 TCP11L2 TCTA TDRD9 TEAD3
TEC TEDC2 TEF TESMIN TESPA1 TFAP4 TFG TFR2 TFRC THAP1 THAP4 THAP6 THEM6 THTPA THY1 TIAM1 TICAM1 TIGAR TIGD3 TIGIT TINAGL1 TIPARP TIPIN TLCD4 TLCD5
TLK1 TLNRD1 TM2D2 TM4SF5 TM6SF2 TM9SF4 TMC6 TMC8 TMED1 TMEM120B TMEM123 TMEM127 TMEM131L TMEM135 TMEM144 TMEM14C TMEM150B TMEM179B TMEM198 TMEM202 TMEM210 TMEM217 TMEM221 TMEM234 TMEM258
TMEM278 TMEM42 TMEM62 TMEM86B TMEM88 TMEM95 TMOD1 TMOD3 TMPRSS9 TMT1A TMUB1 TMX1 TNFAIP2 TNFRSF14 TNIP1 TNK2 TNKS TNNC1 TNNI3 TOLLIP TOM1 TOMM20L TOMM70 TOP3B TP53
TP53I13 TPCN1 TPRG1L TPRKB TRA2B TRAF5 TRAPPC9 TREML1 TREML2 TRIAP1 TRIM10 TRIM16 TRIM44 TRIM5 TRIM56 TRIM58 TRIM59 TRIM8 TRIP13 TRMT13 TRPC2 TRPM2 TRPT1 TRUB1 TSPAN32
TSPAN5 TSPAN8 TSPO2 TSPYL3 TSSK6 TTC12 TTC39A TTPAL TUBA1B TUBB3 TUBB4B TUBGCP5 TUT4 TVP23B TXNDC11 TXNIP U2AF1 UBA52 UBA7 UBAP1L UBASH3A UBE2F UBE2L6 UBE2O UBE2Q1
UBLCP1 UBN2 UBQLN4 UBR1 UFM1 UFSP2 UGCG UGP2 UGT1A6 UIMC1 UNC119 UNC13D UNC45A UNC93B1 UPF2 UQCRQ UROD UROS USB1 USP14 USP15 USP18 USP2 USP33 USP39
USP49 USP7 USP9X UTP6 UTRN VAMP2 VAMP8 VARS1 VAT1 VCL VCPIP1 VILL VIM VPREB1 VPS37B VRK2 VSIR VTI1B VWA8 WAPL WBP2 WBP4 WDR13 WDR55 WDR74
WDR83 WDR93 WDSUB1 WHAMM WIPF1 WIPI1 WNK4 WRAP53 WRN WWP2 XPO7 XRCC2 YBX3 YLPM1 YPEL3 YPEL4 YTHDF2 YWHAZ ZBTB1 ZBTB12 ZBTB25 ZBTB37 ZBTB39 ZBTB48 ZBTB5
ZBTB7A ZC3H10 ZC3H13 ZC3H3 ZC3H4 ZC3HAV1 ZCCHC12 ZCCHC17 ZDHHC14 ZDHHC16 ZFAND4 ZFP1 ZFP28 ZFP69 ZFYVE26 ZFYVE27 ZMYND11 ZNF106 ZNF143 ZNF175 ZNF207 ZNF213 ZNF219 ZNF275 ZNF316
ZNF319 ZNF335 ZNF346 ZNF354C ZNF385A ZNF407 ZNF48 ZNF512B ZNF593 ZNF609 ZNF623 ZNF705A ZNF740 ZNF821 ZNF839 ZNHIT6 ZNRF3 ZRANB3 ZRSR2P1 ZZZ3
